Organism: Candida albicans SC5314
Source: Candida Genome Database phenotype annotations

Genes whose perturbation gives this phenotype (9):
- CAALFM_C206230WA (cleavage polyadenylation factor subunit): null, heterozygous diploid, competitive growth PMID:19623926
- CAALFM_C303260WA (cleavage polyadenylation factor subunit): null, heterozygous diploid, competitive growth PMID:19623926
- CAALFM_C303840CA (cleavage polyadenylation factor subunit): null, heterozygous diploid, competitive growth PMID:19623926
- CAALFM_C402430WA (cleavage/polyadenylation factor CFT1): null, heterozygous diploid, competitive growth PMID:19623926
- CAALFM_C502480WA (cleavage polyadenylation factor subunit): null, heterozygous diploid, competitive growth PMID:19623926
- CAALFM_C601920CA (uncharacterized protein): null, heterozygous diploid, competitive growth PMID:19623926
- CAALFM_C700250CA (uncharacterized protein): null, heterozygous diploid, competitive growth PMID:19623926
- CAALFM_C700780WA (RNA-processing protein): null, heterozygous diploid, competitive growth PMID:19623926
- YTH1 (cleavage polyadenylation factor RNA-binding subunit): null, heterozygous diploid, competitive growth PMID:19623926

Phenotype: resistance to chemicals: decreased (cordycepin)
Parent terms: is a resistance to chemicals: decreased
